ZIM3 (zinc finger imprinted 3)
Homo sapiens, TFLink, small- and large-scale evidence

Targets (899):
THAP10, LRRK1, GDI2, ALDH1B1, IGF1R, GAR1, LIG3, TBC1D28, WDR13, LCE3D, ANAPC7, ATP13A4, C1QTNF3, KMT2C, SEC16B, CA14, IZUMO2, PECR, POLG2, DHRS2, ZNF621, WDSUB1, TRPM7, RHOC, CA5B,
RANGAP1, HIBCH, BCL3, IPO11, ACADS, CEP57, EXOSC10, WLS, FAM186B, DDX52, SIRPG, TMEM196, MAN2C1, ICA1, CACNA1C, FBXO16, SELL, TM7SF2, CARD8, COL6A3, AGAP3, ST3GAL1, CTTNBP2, PHF21A, CIC,
LAPTM4A, VEZT, ID4, RBM43, DRG2, C12orf76, SYTL2, SLC49A3, MACF1, NICN1, SYCP1, URM1, RXFP2, MXRA7, CRYBG2, TAC3, WDR81, DLX1, KIF1B, PDGFRL, AGPS, ARHGEF12, CYRIB, REV1, FUBP1,
ANXA2, GPBP1L1, METRNL, BUB1, TATDN1, EIF5B, DYM, POLN, EXOC3L2, DBP, UBE2E1, MAST2, STK33, PSMD11, ALG9, GAS7, PFKM, PLD3, INPP5A, DYNC1I2, KIAA0753, CLTCL1, ATP5F1EP2, DIXDC1, TMEM247,
CCS, RBM47, KCTD1, WDR25, UBAP2, PRR3, ODF4, EFCAB6, LTBP1, RBM17, TRMT1L, ENTPD7, AGBL1, PARP6, LETM2, SCHIP1, CSGALNACT1, CD59, MGAT4D, CFLAR, KIF7, SFN, CABLES2, ZNF25, MAST4,
ART3, MAST1, SOX13, SLC5A1, ZWINT, FRMD3, PCM1, PAQR3, TMOD3, ARL8B, THSD1, CLPTM1L, KDM5B, PRKACB, RCOR1, MAP3K9, NT5C2, PPP2R2A, MED12L, LRIF1, SPECC1, SLC16A1, ACAD8, FRY, SEMA6D,
ATP6V0A1, YIPF2, ZNF10, GPALPP1, ANXA3, ABCE1, PHF10, BMP6, NUSAP1, ME2, REN, CNOT2, HELQ, NKAIN1, TTC19, PRKCH, GSTP1, BLTP1, PRRT1B, CDC25A, CEPT1, ABI1, ZMYM1, TRAJ43, CC2D2B,
STRA6, CDKL3, JADE1, ELL2, ASCC3, HAUS3, XKR3, TXNRD1, RHOT1, TMEM116, MB, S100A13, WNT2B, CSK, IQCH, RPL38, ZBTB17, AQP4, SCNM1, CSDE1, MORN5, GPR82, ZNF875, ARHGEF28, GOSR1,
SNF8, PJA1, OXR1, GPRC5B, ENY2, NFIL3, CYP27C1, MREG, CACNG2, ATXN3L, STK17A, CYRIA, ANO4, SLC35A5, SPAG9, RPS17, SWT1, SPEF2, DDX24, ALG13, RASL11B, GALK2, METTL25B, PLA2G6, TACO1,
FBN2, NOL4L, KLC1, FAM168A, ARMC2, SAXO6, ITGAL, POLR3C, MRTFB, C5orf22, ZCCHC14, SAYSD1, MRPL39, GNB1, FNDC3A, IPO5, ZNF454, NOS2, RNF4, DNM1L, PCNX2, NIBAN1, MFAP3, CAPN2, NCAM1,
ALG8, WNT7A, IFT80, CDC73, ZNF461, SLC15A1, CATSPERG, GBA1, RPL12, PANK2, SH3BP5L, LIG1, OTUD7B, ESR1, PNPLA3, UBXN8, NKAP, MLLT3, CDC37L1, POLR3E, ANKRD55, TDRD9, CSRP2, NUF2, ERLIN1,
CFAP45, MGST3, PAPOLA, SLC22A2, HCFC2, SEPTIN9, SAAL1, CLIP1, SRGAP3, DIS3L, BLVRA, SEPHS2, RXFP4, SEC23IP, SCAPER, IAH1, PHETA1, CD24, SVOP, BTBD10, USP30, PGD, RLN1, PGGHG, TAX1BP1,
POGLUT3, HEPACAM, TIPE2, PLS3, SETD5, OGDHL, WNK1, CDK5RAP1, TOM1L2, GABPB2, VCPKMT, S100A2, NIN, CCT6A, TNPO1, CSNK1E, TTC8, ARID3B, KRT32, DHRS7, SSBP1, CDK3, DKC1, LIMS1, TMEM218,
HNRNPC, LRCH3, TIMM29, USPL1, LRRC63, BACH2, HAVCR1, S100A14, MAGI1, USP11, RNASE4, MIS12, PPARG, ZNF43, ADGRF4, INSIG2, ADD3, PNKD, SELENOP, OAF, MLX, E2F2, SH3GLB1, RPE65, DISC1,
FDXR, ANP32E, RFX4, C18orf54, MARK3, SCNN1A, LIMS2, EPB41L3, ADD1, IPO4, ATG4C, SPRYD4, SUPT5H, MTMR1, FAXC, RPL37, MAPT, PFKFB4, DMAP1, ARHGAP32, CIITA, AK9, KCNA1, FAM47B, TAB2,
HSPA4L, FAM76B, ZNF573, TVP23B, RCAN2, CREBRF, MAML1, SIMC1, CLCN3, GLT8D2, TMCC1, FGF13, PHF13, NR1H2, FAM3A, CMYA5, DDX19B, IFT70A, TMEM201, SMAD4, SH3BP5, SNX13, ARHGAP9, SLC22A4, MCFD2,
IQCJ-SCHIP1, ATXN1, DLG3, SOX6, ALDH7A1, PSEN2, RNF43, CDK11A, MCCC2, SGK1, GARS1, RD3, JAM3, HNRNPUL1, HSF1, REG4, ZNF146, TTC28, RABEP2, C6orf89, GCNT2, FA2H, RBM33, RPL4, LTBP4,
BABAM1, IQCJ, MSH2, PLAU, ZFYVE27, SARAF, CEP83, ADGRL2, LSM6, SMC4, BMPR1B, COQ5, TLR4, UPB1, CEMIP, SH3GL1, MYNN, FAM227A, PKP4, FAM204A, ZAN, CCDC87, CDC42BPA, PLCH1, TRAJ44,
PDE1A, CDKN2B, MRPL37, ING3, HMCN1, MAEA, CCL27, CLPSL1, POLR3H, ACLY, LYSMD4, TADA1, IL17D, PPL, S1PR3, NADK2, SLFN13, ZNF821, EHMT1, SGCA, FGGY, HMGB1, FGD6, SMNDC1, CEP162,
SLC39A14, RGS12, ACACA, ZFAND6, ATF7IP, SPMIP3, ACOD1, CFAP65, CSNK1A1, RASGRF2, PTTG1IP, RBM22, PKD2, ANAPC15, SYPL2, PSMA4, ZCCHC7, VBP1, SGK3, MAPK10, CD69, UBA5, MYOT, VPS51, CCDC28B,
PJA2, OLFM1, CNDP1, GPX8, ZCCHC2, ENPP3, MRPS22, CASC3, SYNE2, ZNF232, SLC24A1, AP3B1, HYAL4, PSMD3, ARMCX5, SEC14L1, GATAD2A, RNF115, WDR24, FAT3, PIP4K2B, NOAZFP, TRAPPC2, DYNC1LI2, SLC38A2,
OSBPL8, ZNF189, EVA1C, DUS1L, DDR1, SYT16, DENND2B, PRKAR1B, FIS1, REPS1, WDR1, SLC16A4, RRAGA, QRICH1, METTL16, SPPL3, LIAT1, COX7A1, MPPE1, ADGRE3, HDAC6, SYBU, AKAP9, NT5C3A, ALDH1L1,
PLEKHG5, STARD7, LATS1, RAPGEF6, NUDT13, GINS1, HADH, ANK3, UBE2B, SHC3, PPP1R13B, EFCAB5, NRAS, ETFBKMT, R3HDM2, NRG4, ATF4, ACADVL, SEC22B, STMND1, CDK11B, HIC1, CUTC, SPART, OFCC1,
MOCS2, NCOR1, ODAD4, TMEM26, RNPC3, HYKK, RBBP7, TM9SF2, ABCC3, RGS5, ITM2C, LYAR, RCC1, SCN2A, PLEKHM1, NOP2, CTPS2, DZIP1L, TRAJ17, DUSP6, NUFIP1, DAD1, IST1, DNAJB12, TIMM44,
DSTYK, HPS1, CLOCK, SEMA4A, H2AC25, INTU, ARHGEF7, GNL1, PCTP, ZBTB38, LRRK2, TENT5B, SCIN, BBX, EMC3, IL6ST, CCDC80, TRAJ11, TSHZ2, KCNN4, ARNT, DEPDC4, STARD6, KLHL10, GSTCD,
LRSAM1, KRTAP10-5, IGFLR1, C1orf159, ATRX, ZNF227, MTRF1, PHIP, ITGB1, KLF7, PHC3, TRIM38, RABGAP1L, COPS4, LRIG1, CCDC91, H4C1, ASAP1, ELP3, EIF4ENIF1, PLCXD2, NHSL2, GMPR2, DDX50, ZNF566,
PREX1, SLC7A14, CCDC70, SRRM3, SF3B2, CHD2, NKAIN2, YARS1, NEDD8, RBM11, PIAS2, CREBBP, TYSND1, GLB1L3, RLBP1, NFIA, DENND4A, MTRR, DNAAF1, SMO, SIRT2, DERL2, SLC50A1, IK, COX15,
SMARCD2, CSF1R, DOP1B, RNF146, KHDC4, CHEK2, PPM1K, RAD23A, DOCK2, RNGTT, LOC645967, GABRA3, SAXO1, NUP155, KLHL22, ARHGEF10L, WWP2, MLIP, RMDN1, CDC42SE1, SERINC3, DROSHA, GRHPR, ST7L, GPR22,
TMEM123, ZNF382, NWD1, NDUFA2, COL21A1, NFU1, ANKRD6, TTC23, ZNF365, TOP6BL, TYW5, KPNA3, MTRFR, VPS8, SLC4A1AP, GARNL3, PDS5B, COA1, USO1, CALCRL, TRAPPC2B, PLCL2, MECP2, C8orf34, TMEM242,
GAS2L3, SMPD2, ARHGEF2, UTP3, SUCLA2, MED23, ESCO2, LRRC8A, ATOH1, SRRM2, LYRM4, MAPRE3, PTPN12, KRABD4, RAD54L2, HIVEP1, NEDD8-MDP1, TMPRSS3, MAP1S, SHOC1, COQ8B, EPC1, ZFR, SENP7, CFAP61,
DTL, XXYLT1, ABHD16A, EYA1, EPN3, CCDC28A, PPM1M, SNTB1, BMS1, BRF2, SCAF11, CCDC28A-AS1, SYNJ2, TENT4B, NFE2L3, WDR20, MMAA, ATM, SPRED2, HDAC7, KLRK1, SDHAF3, YES1, CMC2, KDR,
CD4, H2BC15, ID3, U2AF1L4, CAPZB, DNAJC5G, YIPF6, UBR5, AP2A2, MYO15B, STYK1, KCTD5, GLUL, YTHDF2, VWA8, ACACB, SCAND1, TMEM69, PDIA5, TBC1D15, ROR2, TSFM, MRPS31, WRNIP1, PTK7,
RPL7L1, ZNF536, SON, KANSL1, MPZ, MYB, SP2, OAS1, KIAA1217, TRIM34, SCGB1D2, DAPK3, ZNF674, IDE, SNCAIP, STXBP5L, SMARCD3, FOXP1, ETV1, ATXN3, CNOT6L, ANAPC10, ACAP3, TXLNB, TBCD,
STAT3, CRYL1, TRAF3IP2, NID2, TAGLN2, ABCB7, PMM2, WDR49, PGAP4, ST20, MRPL22, FYB1, RSPH4A, PATJ, PTGIR, PCID2, RNF20, INTS14, COQ8A, ANKS3, SAT1, ZNF568, GRM8, TJP3, C17orf75,
TBCCD1, PPP1CC, YKT6, S100A10, COMMD10, PPIL6, CD300C, COPS7B, NDUFAF3, EMSY, AFDN, ANG, BCL6, INTS12, RPS8, GNPNAT1, TAS2R30, H2BC26, UBE2E3, RBM41, MAP3K7CL, LYRM9, COL6A5, CCDC192, ZNF236,
G3BP2, PPM1A, EXOC1, FAM228B, KIAA1586, PAPOLG, IL31RA, MRPL50, MRPS14, ZNF233, TARBP1, TNFRSF13B, SCLT1, EIF4G3, MNMIP1, RUFY2, MAD1L1, NT5C, ZNF19, UBE4B, MTMR12, NCOA7, NT5C3B, CLMP
